Organism: Homo sapiens
Source: MSigDB 2026.2.Hs, WikiPathways

Members (56):
EGR1 HRAS MAPK14 JUND MAPK1 PIAS3 KRAS IRS1 RICTOR RAF1 IL6ST HIF1A PIK3R1 NFKB1 JAK3 NFKBIA MAP2K1 CASP3 PTK2B GRB2 STAT1 MAP2K2 AKT1 CDKN1B LIFR
RPS6 RELA PXN PRKCA CREB1 FOS SOS1 JUNB MAPK8 STAT5B TYK2 CDK2 MAPK9 OSM PRKCB JAK2 MTOR CEBPB PRKCD STAT3 SHC1 PTPN11 MAPK3 CASP7 SOCS3
JAK1 VEGFA PRKCE OSMR SRC PRKCH

Gene list: WP_ONCOSTATIN_M_SIGNALING
Oncostatin M signaling
Exact source: WP2374
